# PD182855

Organism: Homo sapiens
Source: Probes & Drugs

Targets (16):
- GABRA1 (gamma-aminobutyric acid type A receptor subunit alpha1): biochemical pActivity 7.15
- GABRA2 (gamma-aminobutyric acid type A receptor subunit alpha2): biochemical pActivity 7.15
- GABRA3 (gamma-aminobutyric acid type A receptor subunit alpha3): biochemical pActivity 7.15
- GABRA4 (gamma-aminobutyric acid type A receptor subunit alpha4): biochemical pActivity 7.15
- GABRA5 (gamma-aminobutyric acid type A receptor subunit alpha5): biochemical pActivity 7.15
- GABRA6 (gamma-aminobutyric acid type A receptor subunit alpha6): biochemical pActivity 7.15
- GABRB1 (gamma-aminobutyric acid type A receptor subunit beta1): biochemical pActivity 7.15
- GABRB2 (gamma-aminobutyric acid type A receptor subunit beta2): biochemical pActivity 7.15
- GABRB3 (gamma-aminobutyric acid type A receptor subunit beta3): biochemical pActivity 7.15
- GABRD (gamma-aminobutyric acid type A receptor subunit delta): biochemical pActivity 7.15
- GABRE (gamma-aminobutyric acid type A receptor subunit epsilon): biochemical pActivity 7.15
- GABRG1 (gamma-aminobutyric acid type A receptor subunit gamma1): biochemical pActivity 7.15
- GABRG2 (gamma-aminobutyric acid type A receptor subunit gamma2): biochemical pActivity 7.15
- GABRG3 (gamma-aminobutyric acid type A receptor subunit gamma3): biochemical pActivity 7.15
- GABRP (gamma-aminobutyric acid type A receptor subunit pi): biochemical pActivity 7.15
- GABRQ (gamma-aminobutyric acid type A receptor subunit theta): biochemical pActivity 7.15
